Organism: Homo sapiens
Source: Harmonizome dataset GO Biological Process Annotations 2025
Set type: biological process
Association: gene-biological process associations from curated gene annotations
Measurement: association by literature curation

Genes (7):
BCAR3, EDN1, PTK2B, BCAR1, EDNRA, PLCB4, EDNRB

Set: endothelin receptor signaling pathway
A series of molecular signals initiated by an endothelin receptor binding to one of its physiological ligands, and proceeding with the activated receptor promoting the exchange of GDP for GTP on the alpha-subunit of an associated heterotrimeric G-protein complex. Ends with regulation of a downstream cellular process, e.g. transcription. (Gene Ontology, GO_0086100)
Link: http://amigo.geneontology.org/amigo/term/GO:0086100
